Organism: Homo sapiens
Source: MSigDB 2026.2.Hs, Human Phenotype Ontology

Members (175):
AEBP1 AFF3 ANK1 APC2 ARID1B ASXL1 B3GLCT B9D2 BAP1 BAZ1B BICD2 BMPER BRPF1 BUD23 CAMK2G CAPN15 CAPRIN1 CD96 CDK10 CLIP2 COL2A1 COLEC10 COX7B CPLX1 CTBP1
CTCF DCHS1 DEAF1 DHCR7 DHPS DICER1 DMP1 DNAJC30 DONSON DVL1 DVL3 DYRK1A EBP EIF4H ELN ENPP1 ERI1 EXTL3 FAAP100 FANCB FANCF FANCL FAT4 FDXR FGF20
FGFR2 FGFR3 FGFRL1 FKBP6 FLNB FRYL FUCA1 FUZ FZD2 GDF3 GDF6 GFRA1 GNB2 GNS GREB1L GTF2I GTF2IRD1 GTF2IRD2 H4C5 HAAO HCCS HIC1 HIVEP2 HLA-B HNRNPK
HOXA13 HOXD13 ITGA8 KANSL1 KCNK9 KDM6A KDM6B KIF15 KMT2A KMT2D LBR LETM1 LIFR LIMK1 LRRC7 MAN2C1 MASP1 MED12 MED16 MEOX1 METTL27 MNX1 MSL2 NADSYN1 NCAPG2
NCF1 NDUFB11 NELFA NODAL NOTCH3 NSD1 NSD2 NXN ODC1 OTUD6B PAFAH1B1 PAM16 PDGFRB PHEX PIGG POC1A POLA1 PRMT7 PRR12 PSMD12 PTBP1 PTH1R RAB23 RET RFC2
RMRP RNU5B-1 ROR2 RPL10 RPS19 RTTN RUNX2 SCARF2 SETBP1 SETD5 SHANK3 SLC26A2 SLC6A1 SLC6A11 SMAD4 SMC5 SMG9 SMOC1 SPOP SRD5A3 STX1A SUGCT TAF1 TBL2 TBX1
TBX4 TBX5 TBX6 TBXT TCF4 TM2D3 TMCO1 TMEM270 TNFRSF1A TOP2B TP63 TRIP11 TWIST2 USP9X VANGL1 VANGL2 VPS37D WLS WNT5A WNT7A WNT9B YWHAE ZFX ZIC3 ZNF699

Gene set: HP_ABNORMAL_SACRUM_MORPHOLOGY
Abnormal sacrum morphology. An abnormality of the sacral bone. [https://orcid.org/0000-0002-0736-9199]
Exact source: HP:0005107
